# ACAP2-IT1

Organism: Homo sapiens
Source: Enrichr library lncHUB lncRNA Co-Expression
Set type: genes whose expression correlates most with the named gene across public RNA-seq samples
Resource: https://amp.pharm.mssm.edu/lnchub/

Genes (100):
ABHD18 AGO3 AGO4 ANKAR ANKRD36 ANKRD36B ANKRD44 ANKRD61 ARID1B ARL17A ARL17B ATAD2B ATAD5 ATXN3 BAZ2B BIRC6 BTBD18 C11orf65 C6orf163 CCDC200 CD160 CHD9 CNTRL DDHD1 EBLN2
GCNT7 GPATCH2L GPR52 HELB HELZ HYCC2 INO80D KMT2C LCOR LRRC37A MAP3K2 MDM4 MIS18BP1 MPHOSPH9 MYSM1 N4BP2L2 NFAT5 NKTR NPIPB8 NPIPB9 NUFIP2 OCLM OGT PHC3 PHIP
PIKFYVE POU5F2 PROX2 PUS7L RC3H1 REL RICTOR RSKR SHPRH SMCHD1 SMG1 SPDYE1 SPDYE16 SPDYE2 SPDYE2B SPDYE5 SPDYE6 SPDYE9 SREK1 SUMO4 TAS2R13 TAS2R19 TAS2R20 TAS2R30 TAS2R4
TAS2R43 TAS2R46 TAS2R50 TET2 TMPPE TNRC6B TSSK4 TYW5 UBN2 USP15 USP34 USP45 VPS13C ZBTB37 ZMYM6 ZNF141 ZNF207 ZNF292 ZNF326 ZNF451 ZNF460 ZNF518A ZNF808 ZNF81 ZNF852
